syndromic X-linked mental retardation Hough type
Homo sapiens, Rat Genome Database disease ontology annotations

A syndromic X-linked intellectual disability that is characterized by delayed development, intellectual disability, speech and language delay, and early-onset seizures and that has material basis in hemizygous or heterozygous mutation in the CNKSR2 gene on chromosome Xp22.

Identifier: DOID:0080242
Synonyms: CNKSR2-RELATED CONDITION; Houge-type X-linked syndromic mental retardation; intellectual developmental disorder, X-linked, syndromic, Houge type; INTELLECTUAL DISABILITY, X-LINKED, SYNDROMIC, HOUGE TYPE; MRXSHG
Parent terms: is a syndromic X-linked intellectual disability
Evidence codes: IAGP association of genotype and phenotype

Genes annotated directly (1):
- CNKSR2 (connector enhancer of kinase suppressor of Ras 2): IAGP from ClinVar; IAGP from OMIM; IAGP from ClinVar PMID:25741868; 1 more
